# MLXIP (MLX interacting protein)

Organism: Homo sapiens
Source: TransmiR v3, ChIP-seq

Level 1: binding at a predicted promoter (123):
hsa-mir-10392 hsa-mir-10394 hsa-mir-10396a hsa-mir-10526 hsa-mir-11401 hsa-mir-12117 hsa-mir-12119 hsa-mir-12136 hsa-mir-1225 hsa-mir-1249 hsa-mir-125b-1 hsa-mir-1271 hsa-mir-1296 hsa-mir-1302-10 hsa-mir-1303 hsa-mir-1305 hsa-mir-146a hsa-mir-153-1 hsa-mir-1537 hsa-mir-181c hsa-mir-181d hsa-mir-1972-1 hsa-mir-219a-1 hsa-mir-22 hsa-mir-23b
hsa-mir-24-1 hsa-mir-27b hsa-mir-30a hsa-mir-3124 hsa-mir-3142 hsa-mir-3148 hsa-mir-3150a hsa-mir-3155a hsa-mir-3159 hsa-mir-3178 hsa-mir-3179-1 hsa-mir-3179-2 hsa-mir-3179-3 hsa-mir-3179-4 hsa-mir-3180-1 hsa-mir-3180-2 hsa-mir-3180-3 hsa-mir-3180-4 hsa-mir-3180-5 hsa-mir-3183 hsa-mir-3188 hsa-mir-3190 hsa-mir-3605 hsa-mir-3614 hsa-mir-3648-2
hsa-mir-365b hsa-mir-3661 hsa-mir-3678 hsa-mir-3679 hsa-mir-3680-2 hsa-mir-3688-2 hsa-mir-3925 hsa-mir-4256 hsa-mir-4280 hsa-mir-4289 hsa-mir-4465 hsa-mir-4492 hsa-mir-4515 hsa-mir-4520-2 hsa-mir-4530 hsa-mir-4648 hsa-mir-4660 hsa-mir-4667 hsa-mir-4669 hsa-mir-4670 hsa-mir-4672 hsa-mir-4725 hsa-mir-4737 hsa-mir-4746 hsa-mir-4754
hsa-mir-4755 hsa-mir-4787 hsa-mir-4793 hsa-mir-4803 hsa-mir-486-1 hsa-mir-5004 hsa-mir-548u hsa-mir-554 hsa-mir-5590 hsa-mir-5690 hsa-mir-5693 hsa-mir-5787 hsa-mir-603 hsa-mir-6071 hsa-mir-6081 hsa-mir-6090 hsa-mir-612 hsa-mir-629 hsa-mir-648 hsa-mir-649 hsa-mir-6511a-2 hsa-mir-6513 hsa-mir-661 hsa-mir-6724-3 hsa-mir-6728
hsa-mir-6730 hsa-mir-6738 hsa-mir-6770-2 hsa-mir-6773 hsa-mir-6775 hsa-mir-6784 hsa-mir-6796 hsa-mir-6799 hsa-mir-6800 hsa-mir-6801 hsa-mir-6810 hsa-mir-6825 hsa-mir-6872 hsa-mir-6883 hsa-mir-6886 hsa-mir-7-3 hsa-mir-7112 hsa-mir-7850 hsa-mir-7976 hsa-mir-8078 hsa-mir-8085 hsa-mir-9903 hsa-mir-9986

Level 2: binding at a promoter supported by high-throughput data (175):
hsa-mir-6802, hsa-let-7a-1, hsa-mir-6882, hsa-mir-3939, hsa-mir-8082, hsa-mir-2278, hsa-mir-26b, hsa-mir-621, hsa-mir-1292, hsa-mir-1307, hsa-mir-7150, hsa-mir-6770-1, hsa-mir-6776, hsa-mir-1281, hsa-mir-1183, hsa-mir-6848, hsa-mir-616, hsa-mir-6741, hsa-mir-628, hsa-mir-3909, hsa-mir-4723, hsa-mir-6875, hsa-mir-7107, hsa-mir-1914, hsa-mir-7161,
hsa-mir-1254-1, hsa-mir-6749, hsa-mir-3620, hsa-mir-574, hsa-mir-6838, hsa-mir-4444-1, hsa-mir-6804, hsa-let-7f-1, hsa-mir-6070, hsa-mir-8072, hsa-mir-1244-1, hsa-mir-590, hsa-mir-4470, hsa-mir-4448, hsa-mir-4685, hsa-mir-3134, hsa-mir-6743, hsa-mir-941-2, hsa-mir-6516, hsa-mir-4655, hsa-mir-4745, hsa-mir-3165, hsa-mir-6827, hsa-mir-941-5, hsa-mir-4750,
hsa-mir-6859-3, hsa-mir-3680-1, hsa-mir-558, hsa-mir-6751, hsa-mir-4435-2, hsa-mir-1343, hsa-mir-4642, hsa-mir-636, hsa-mir-6779, hsa-mir-941-1, hsa-mir-3127, hsa-mir-30d, hsa-mir-93, hsa-mir-1253, hsa-mir-33a, hsa-mir-6511a-1, hsa-mir-100, hsa-mir-6803, hsa-mir-6125, hsa-mir-3922, hsa-mir-3944, hsa-mir-6770-3, hsa-mir-1290, hsa-mir-619, hsa-mir-7111,
hsa-mir-933, hsa-mir-601, hsa-mir-548s, hsa-mir-6816, hsa-mir-6747, hsa-mir-640, hsa-mir-4467, hsa-mir-210, hsa-mir-4765, hsa-mir-1243, hsa-mir-6807, hsa-let-7a-2, hsa-mir-6844, hsa-mir-6892, hsa-mir-4775, hsa-mir-4668, hsa-mir-6852, hsa-mir-4800, hsa-mir-1237, hsa-mir-3653, hsa-mir-3163, hsa-mir-1322, hsa-mir-1302-4, hsa-mir-6511b-1, hsa-mir-937,
hsa-mir-4721, hsa-mir-591, hsa-let-7d, hsa-mir-6866, hsa-mir-3133, hsa-mir-4709, hsa-mir-378d-2, hsa-mir-25, hsa-mir-877, hsa-mir-6750, hsa-mir-5702, hsa-mir-3198-2, hsa-mir-4688, hsa-mir-4749, hsa-mir-6763, hsa-mir-3138, hsa-mir-4647, hsa-mir-6855, hsa-mir-30b, hsa-mir-4657, hsa-mir-7705, hsa-mir-620, hsa-mir-6798, hsa-mir-6124, hsa-mir-1306,
hsa-mir-6831, hsa-mir-6797, hsa-mir-324, hsa-mir-941-4, hsa-mir-548n, hsa-mir-6853, hsa-mir-1236, hsa-mir-6766, hsa-mir-5001, hsa-mir-4307, hsa-mir-95, hsa-mir-7106, hsa-mir-3199-2, hsa-mir-6759, hsa-mir-635, hsa-mir-3153, hsa-mir-3611, hsa-mir-6832, hsa-mir-3618, hsa-mir-555, hsa-mir-647, hsa-mir-6758, hsa-mir-548ar, hsa-mir-5189, hsa-mir-106b,
hsa-mir-3651, hsa-mir-3115, hsa-mir-4769, hsa-mir-5090, hsa-mir-6818, hsa-mir-6767, hsa-mir-5695, hsa-mir-3130-2, hsa-mir-4727, hsa-mir-21, hsa-mir-4293, hsa-mir-6511b-2, hsa-mir-4695, hsa-mir-4523, hsa-mir-4651, hsa-mir-641, hsa-mir-941-3, hsa-mir-6836, hsa-mir-1278, hsa-mir-4434, hsa-mir-4690, hsa-mir-4485, hsa-mir-3662, hsa-mir-4461, hsa-mir-625
